# GOBP_REGULATION_OF_RELAXATION_OF_CARDIAC_MUSCLE

Organism: Mus musculus
Source: MSigDB 2026.2.Mm, GO biological process

regulation of relaxation of cardiac muscle

Members (8):
Akap6, Camk2d, Camk2g, Chga, Hrc, Pde4b, Pde4d, Ttn

Exact source: GO:1901897
